CREM (cAMP responsive element modulator)
Homo sapiens, TransmiR v3, ChIP-seq

Level 1: binding at a predicted promoter (262):
hsa-mir-6871, hsa-mir-10398, hsa-mir-4746, hsa-mir-564, hsa-mir-6772, hsa-mir-671, hsa-mir-12130, hsa-mir-5194, hsa-mir-6744, hsa-mir-101-2, hsa-mir-3913-1, hsa-mir-6872, hsa-mir-3180-3, hsa-mir-5704, hsa-mir-1284, hsa-mir-4754, hsa-mir-3921, hsa-mir-1470, hsa-mir-11401, hsa-mir-3671, hsa-mir-4728, hsa-mir-4665, hsa-mir-4265, hsa-mir-3692, hsa-mir-3648-1,
hsa-mir-4507, hsa-mir-6731, hsa-mir-330, hsa-mir-6073, hsa-mir-4260, hsa-mir-6745, hsa-mir-29b-2, hsa-mir-6721, hsa-mir-10397, hsa-mir-7846, hsa-mir-3193, hsa-mir-6842, hsa-mir-4452, hsa-mir-5684, hsa-mir-4539, hsa-mir-7855, hsa-mir-10393, hsa-mir-6775, hsa-mir-4530, hsa-mir-3613, hsa-mir-3928, hsa-mir-4444-2, hsa-mir-197, hsa-mir-10396b, hsa-mir-4795,
hsa-mir-23a, hsa-mir-181d, hsa-mir-5702, hsa-mir-598, hsa-mir-6829, hsa-mir-659, hsa-mir-9898, hsa-mir-4526, hsa-mir-10523, hsa-mir-8072, hsa-mir-27a, hsa-mir-5187, hsa-mir-219a-1, hsa-mir-5004, hsa-mir-8076, hsa-mir-4489, hsa-mir-5692c-2, hsa-mir-6513, hsa-mir-4680, hsa-mir-10395, hsa-mir-492, hsa-mir-6754, hsa-mir-6846, hsa-mir-3143, hsa-mir-6773,
hsa-mir-4726, hsa-mir-4632, hsa-mir-5698, hsa-mir-4716, hsa-mir-5093, hsa-mir-7704, hsa-mir-1227, hsa-mir-29c, hsa-mir-4442, hsa-mir-212, hsa-mir-8082, hsa-mir-3180-2, hsa-mir-3679, hsa-mir-661, hsa-mir-4437, hsa-mir-6746, hsa-mir-5087, hsa-mir-6774, hsa-mir-12128, hsa-mir-885, hsa-mir-3664, hsa-mir-301b, hsa-mir-3132, hsa-mir-548v, hsa-mir-3159,
hsa-mir-4645, hsa-mir-15a, hsa-mir-153-2, hsa-mir-4678, hsa-mir-4757, hsa-mir-4493, hsa-mir-5707, hsa-mir-595, hsa-mir-6753, hsa-mir-129-2, hsa-mir-6796, hsa-mir-130b, hsa-mir-4514, hsa-mir-5787, hsa-mir-4425, hsa-mir-3198-2, hsa-mir-8075, hsa-mir-4667, hsa-mir-4736, hsa-mir-4784, hsa-mir-649, hsa-mir-146b, hsa-mir-3913-2, hsa-mir-4538, hsa-mir-4464,
hsa-mir-3150b, hsa-mir-4734, hsa-mir-10a, hsa-mir-608, hsa-mir-6724-1, hsa-mir-1234, hsa-mir-451a, hsa-mir-3178, hsa-mir-181c, hsa-mir-1303, hsa-mir-4256, hsa-mir-6810, hsa-mir-6784, hsa-mir-4285, hsa-mir-4522, hsa-mir-4640, hsa-mir-7856, hsa-mir-4793, hsa-mir-371b, hsa-mir-4519, hsa-mir-12127, hsa-mir-3202-1, hsa-mir-3124, hsa-mir-4317, hsa-mir-151a,
hsa-mir-181b-2, hsa-mir-6081, hsa-mir-6715b, hsa-mir-1183, hsa-mir-582, hsa-mir-1206, hsa-mir-107, hsa-mir-33b, hsa-mir-7112, hsa-mir-6755, hsa-mir-141, hsa-mir-3180-1, hsa-mir-6867, hsa-mir-3183, hsa-mir-1184-1, hsa-mir-4999, hsa-mir-1976, hsa-mir-4521, hsa-mir-10399, hsa-mir-3145, hsa-mir-7107, hsa-mir-4508, hsa-mir-6789, hsa-mir-6777, hsa-mir-4499,
hsa-mir-3609, hsa-mir-149, hsa-mir-23b, hsa-mir-6814, hsa-mir-6859-2, hsa-mir-3675, hsa-mir-7976, hsa-mir-632, hsa-mir-4518, hsa-mir-1302-3, hsa-mir-101-1, hsa-mir-4706, hsa-mir-190a, hsa-mir-3661, hsa-mir-181a-2, hsa-mir-5188, hsa-mir-6756, hsa-mir-12119, hsa-mir-144, hsa-mir-27b, hsa-mir-4687, hsa-mir-11399, hsa-mir-12122, hsa-mir-1301, hsa-mir-6825,
hsa-mir-3184, hsa-mir-6770-2, hsa-mir-670, hsa-mir-24-2, hsa-mir-1243, hsa-mir-4732, hsa-mir-497, hsa-mir-5690, hsa-mir-339, hsa-mir-6801, hsa-mir-548ax, hsa-mir-1302-5, hsa-mir-6724-4, hsa-mir-5190, hsa-mir-3188, hsa-mir-548s, hsa-mir-4439, hsa-mir-9-3, hsa-mir-6730, hsa-mir-3646, hsa-mir-4638, hsa-mir-200c, hsa-mir-613, hsa-mir-6716, hsa-mir-12136,
hsa-mir-10394, hsa-mir-4696, hsa-mir-24-1, hsa-mir-634, hsa-mir-5584, hsa-mir-4492, hsa-mir-4659b, hsa-mir-4263, hsa-mir-6077, hsa-mir-185, hsa-mir-6724-3, hsa-mir-1207, hsa-mir-16-1, hsa-mir-4537, hsa-mir-7-3, hsa-mir-3927, hsa-mir-4503, hsa-mir-6511a-2, hsa-mir-6764, hsa-mir-195, hsa-mir-548al, hsa-mir-1302-10, hsa-mir-5696, hsa-mir-10401, hsa-mir-132,
hsa-mir-606, hsa-mir-1205, hsa-mir-3688-2, hsa-mir-651, hsa-mir-4660, hsa-mir-1271, hsa-mir-6132, hsa-mir-4785, hsa-mir-9-1, hsa-mir-6883, hsa-mir-4733, hsa-mir-3975

Level 2: binding at a promoter supported by high-throughput data (386):
hsa-mir-3656, hsa-mir-940, hsa-mir-6834, hsa-mir-7114, hsa-mir-1248, hsa-mir-326, hsa-mir-3677, hsa-mir-4434, hsa-mir-21, hsa-mir-3138, hsa-mir-3651, hsa-mir-1204, hsa-mir-1306, hsa-mir-361, hsa-mir-210, hsa-mir-7-1, hsa-mir-3162, hsa-mir-4745, hsa-mir-1322, hsa-mir-3153, hsa-mir-5047, hsa-mir-6831, hsa-mir-6822, hsa-mir-4765, hsa-mir-4743,
hsa-mir-6849, hsa-mir-548f-3, hsa-mir-3136, hsa-mir-586, hsa-mir-194-1, hsa-mir-378d-2, hsa-mir-638, hsa-mir-4315-1, hsa-mir-192, hsa-mir-6862-2, hsa-mir-194-2, hsa-mir-148b, hsa-mir-4647, hsa-mir-5088, hsa-mir-3164, hsa-mir-6776, hsa-mir-6769a, hsa-mir-6516, hsa-mir-1914, hsa-mir-6793, hsa-mir-98, hsa-mir-1255b-2, hsa-mir-3121, hsa-mir-4435-1, hsa-mir-4774,
hsa-mir-548l, hsa-mir-611, hsa-mir-148a, hsa-mir-3115, hsa-mir-6735, hsa-mir-4744, hsa-mir-33a, hsa-mir-4769, hsa-mir-548e, hsa-mir-1236, hsa-mir-3652, hsa-mir-4326, hsa-mir-22, hsa-mir-623, hsa-mir-7851, hsa-mir-1180, hsa-mir-128-1, hsa-mir-2278, hsa-mir-4646, hsa-mir-6806, hsa-mir-544b, hsa-mir-6832, hsa-mir-5692b, hsa-mir-6839, hsa-mir-761,
hsa-mir-769, hsa-mir-6879, hsa-mir-4449, hsa-mir-6805, hsa-mir-640, hsa-mir-6889, hsa-mir-3917, hsa-mir-3146, hsa-mir-19b-1, hsa-let-7f-1, hsa-mir-6856, hsa-mir-1289-1, hsa-mir-4657, hsa-mir-6785, hsa-mir-3654, hsa-mir-548k, hsa-mir-3684, hsa-mir-4295, hsa-mir-6848, hsa-mir-6885, hsa-mir-3160-1, hsa-mir-576, hsa-mir-6812, hsa-mir-6877, hsa-mir-320a,
hsa-mir-129-1, hsa-mir-593, hsa-mir-2116, hsa-mir-616, hsa-mir-6798, hsa-mir-6840, hsa-mir-6857, hsa-mir-5091, hsa-mir-320b-2, hsa-mir-4479, hsa-mir-6873, hsa-mir-92b, hsa-mir-4655, hsa-mir-591, hsa-mir-3157, hsa-mir-1267, hsa-mir-3158-1, hsa-mir-6862-1, hsa-mir-5695, hsa-mir-3192, hsa-mir-2909, hsa-mir-103a-2, hsa-mir-1537, hsa-mir-6886, hsa-mir-6751,
hsa-mir-19a, hsa-mir-1293, hsa-mir-6511a-1, hsa-mir-4642, hsa-mir-5009, hsa-mir-6807, hsa-mir-4506, hsa-mir-550a-1, hsa-mir-4690, hsa-mir-17, hsa-mir-6847, hsa-mir-3163, hsa-mir-6875, hsa-mir-5697, hsa-mir-3662, hsa-mir-6850, hsa-mir-1304, hsa-mir-423, hsa-mir-6763, hsa-mir-4742, hsa-mir-548a-3, hsa-mir-32, hsa-mir-25, hsa-mir-4438, hsa-mir-215,
hsa-mir-6865, hsa-mir-1254-1, hsa-mir-6820, hsa-mir-4467, hsa-mir-3618, hsa-mir-16-2, hsa-mir-3942, hsa-mir-6891, hsa-mir-6759, hsa-mir-4720, hsa-mir-4781, hsa-mir-4761, hsa-mir-664a, hsa-mir-569, hsa-mir-937, hsa-mir-4534, hsa-mir-3199-2, hsa-mir-644a, hsa-mir-4441, hsa-mir-3140, hsa-mir-4258, hsa-mir-624, hsa-mir-4512, hsa-mir-5010, hsa-mir-597,
hsa-mir-7847, hsa-mir-6070, hsa-mir-630, hsa-let-7f-2, hsa-mir-6758, hsa-mir-147b, hsa-mir-6866, hsa-mir-4424, hsa-let-7d, hsa-mir-103a-1, hsa-mir-580, hsa-mir-4485, hsa-mir-6817, hsa-mir-4448, hsa-mir-3680-2, hsa-mir-1244-1, hsa-mir-4666a, hsa-mir-635, hsa-mir-589, hsa-mir-6501, hsa-mir-5089, hsa-mir-4651, hsa-mir-6752, hsa-mir-3177, hsa-mir-571,
hsa-mir-6895, hsa-mir-2467, hsa-mir-1181, hsa-mir-6514, hsa-mir-1291, hsa-mir-6803, hsa-mir-4782, hsa-mir-4520-1, hsa-mir-486-1, hsa-mir-6804, hsa-mir-4741, hsa-mir-4423, hsa-mir-939, hsa-mir-4738, hsa-mir-6802, hsa-mir-4440, hsa-mir-146a, hsa-mir-6729, hsa-mir-4511, hsa-mir-4730, hsa-mir-4482, hsa-mir-4444-1, hsa-mir-4727, hsa-mir-3940, hsa-mir-6790,
hsa-mir-1273d, hsa-mir-3607, hsa-mir-5094, hsa-mir-4721, hsa-mir-6783, hsa-mir-6512, hsa-mir-4315-2, hsa-mir-3181, hsa-mir-6741, hsa-mir-3939, hsa-mir-943, hsa-mir-647, hsa-mir-548o-2, hsa-mir-6852, hsa-mir-1288, hsa-mir-4458, hsa-mir-6884, hsa-mir-762, hsa-mir-3128, hsa-mir-5706, hsa-mir-1278, hsa-mir-4804, hsa-mir-553, hsa-mir-484, hsa-mir-7109,
hsa-mir-628, hsa-mir-1913, hsa-mir-4496, hsa-mir-7974, hsa-mir-6869, hsa-mir-877, hsa-let-7a-1, hsa-mir-626, hsa-mir-15b, hsa-mir-6508, hsa-mir-6737, hsa-mir-6833, hsa-mir-3610, hsa-mir-4779, hsa-mir-6743, hsa-mir-3916, hsa-mir-636, hsa-mir-3142, hsa-mir-5001, hsa-mir-6808, hsa-mir-4786, hsa-mir-18a, hsa-mir-191, hsa-mir-548bb, hsa-mir-30d,
hsa-mir-3064, hsa-mir-4723, hsa-mir-4691, hsa-mir-7113, hsa-mir-6851, hsa-mir-3176, hsa-mir-6748, hsa-mir-4771-2, hsa-mir-3912, hsa-mir-126, hsa-mir-6799, hsa-mir-3620, hsa-mir-3935, hsa-mir-6859-3, hsa-mir-7854, hsa-mir-3909, hsa-mir-555, hsa-mir-6770-3, hsa-mir-454, hsa-mir-558, hsa-mir-499a, hsa-mir-4517, hsa-mir-4453, hsa-mir-1226, hsa-mir-6844,
hsa-mir-6878, hsa-mir-3165, hsa-mir-5587, hsa-mir-6894, hsa-mir-922, hsa-mir-6125, hsa-mir-1307, hsa-mir-4748, hsa-mir-6515, hsa-mir-6892, hsa-mir-6504, hsa-mir-2110, hsa-mir-6739, hsa-mir-425, hsa-mir-548h-3, hsa-mir-942, hsa-mir-3155a, hsa-mir-658, hsa-mir-4523, hsa-mir-1908, hsa-mir-30b, hsa-mir-3910-2, hsa-mir-1539, hsa-mir-30e, hsa-mir-562,
hsa-mir-3122, hsa-mir-4677, hsa-mir-6509, hsa-mir-6133, hsa-mir-4750, hsa-mir-548b, hsa-mir-1178, hsa-mir-30c-1, hsa-mir-3611, hsa-mir-7110, hsa-mir-6726, hsa-mir-186, hsa-mir-6766, hsa-mir-6853, hsa-mir-612, hsa-mir-588, hsa-mir-6728, hsa-mir-548at, hsa-mir-6780b, hsa-mir-4525, hsa-mir-6786, hsa-let-7g, hsa-mir-7161, hsa-mir-6791, hsa-mir-4749,
hsa-mir-3655, hsa-mir-5090, hsa-mir-4644, hsa-mir-6855, hsa-mir-92a-1, hsa-mir-3130-2, hsa-mir-6864, hsa-mir-6858, hsa-mir-6506, hsa-mir-637, hsa-mir-6797, hsa-mir-93, hsa-mir-301a, hsa-mir-106b, hsa-mir-4663, hsa-mir-320e, hsa-mir-641, hsa-mir-6727, hsa-mir-629, hsa-mir-3680-1, hsa-mir-2277, hsa-mir-5582, hsa-mir-4753, hsa-mir-3189, hsa-mir-7705,
hsa-mir-6781, hsa-mir-548d-1, hsa-mir-3150a, hsa-mir-6874, hsa-mir-1296, hsa-mir-6770-1, hsa-mir-583, hsa-mir-643, hsa-mir-6816, hsa-mir-548aw, hsa-mir-20a
